HOXA4 (homeobox A4)
Homo sapiens, ChEA3 tissue library, muscle

Content: genes co-expressed with the factor in samples of this tissue

Co-expressed genes (300):
HOXA3, HOXA7, CTDNEP1, PCBP1, YPEL3, LBX1, PABPC4, HOXA10, CCM2L, MAMSTR, FAM53C, SLC37A4, DHPS, PSMF1, C15orf61, CACNG1, DEXI, SNX20, VPS52, ECH1, TBX1, SMDT1, HSPB6, HOXC10, STAC3,
SYPL2, PTGDR2, WDTC1, ZNF784, QDPR, C1QTNF9, COQ9, DCUN1D2, TMEM143, NDRG2, RITA1, AAMDC, MAP2K7, FAM50B, FXYD1, RSAD1, SLC24A3, D2HGDH, SLC38A3, RAB40B, MAOB, AKTIP, AK1, SPATA2, MAF1,
CMBL, CRAT, EMC9, GOLGA7B, SCN1B, RP11-451G4.2, GPIHBP1, CDNF, HADH, TMEM52, COX6A2, DYNLL2, SLC2A4RG, ASB12, LRRC20, UBE2B, SIRT3, ACADS, STUB1, PPP1R1A, UBALD2, CACNG6, DMTN, AKIRIN2, CARM1,
SH2B2, ECHDC3, FOXO4, GAMT, UCKL1, OAZ2, USF2, IMPA2, GSTM4, SDR39U1, DBNDD2, MAN2A2, CBX7, NKAIN1, SPSB3, PHYH, HOXC9, FITM1, RNF166, DYRK1B, FASTK, TBC1D17, SOX18, RTN2, ZNF865,
MFNG, C6orf136, CAMTA2, DHRS4, ZNRF1, TCF15, ARX, GPS2, ZC3HC1, CHMP6, PDE4A, IDI2, PRKACA, NATD1, TM6SF1, NLRX1, COX4I2, CLYBL, TRIM50, CBFA2T3, OR7E47P, FHL3, TOB1, HDAC11, MESP1,
MAP6D1, WFIKKN2, MAFA, ARAF, RP11-51F16.9, TUBA4A, DGAT1, ENSA, TAFAZZIN, ADSL, OPLAH, TLE1, MRLN, DVL1, PPP3CB, PREB, ACYP2, PDK2, HEXD, CNKSR1, MACROD1, STBD1, AVPR2, MRPS24, MRPL38,
RP11-291L22.9, HSF1, SP2, CA4, KLHL38, DENND4B, LDHD, ZNF524, EXOC3, FBP2, COBL, ENDOG, ADHFE1, RP11-730A19.9, RGMA, PROB1, SLC35A4, HJV, GCSHP5, TMOD4, PTP4A3, NSFL1C, TMEM201, HADHB, MEF2D,
POLR3GL, SDHC, ST3GAL3, SYNGR2, PLPP7, NOL3, SLC29A2, MDH2, GOT2, ACADVL, TRIM7, SGCA, PGAM2, RASD2, CPTP, LMO1, EIF4EBP3, PPM1J, MYPOP, ILRUN, GSTM2, HIGD1B, ATP5F1D, TEF, ADSS1,
CHRNA10, ARHGEF15, EOLA1, TSPAN7, ARIH2, TMEM233, SLC25A42, RASA4B, TNNC2, AARSD1, DUSP26, COQ10A, PLA2G4F, INCA1, C11orf71, SLC25A11, UBAC1, CIMAP1D, LRRC38, TECR, ZNF341, PIP4K2B, ANKRD35, RNF157, NFIX,
LSM14B, TMEM11, RAB1B, FBXO31, PEX5, KEAP1, VPS4A, KANK3, TMEM150A, FAM220A, MTARC2, SLC25A28, GTPBP6, SEMA6C, CIMIP2B, ZNF358, TESK1, ACHE, TADA2B, ST6GALNAC2, ALDH5A1, HIF1AN, CCDC97, ESRRA, HHATL,
TLE2, LSM10, CYP4F35P, RPP25L, UBE2QL1, UBL7, ZNF853, EEF1A2, OXA1L, OSBPL1A, ALDH4A1, SAMM50, PTGES3L, HIRIP3, ZSWIM9, GPT, PLAAT1, KCNJ12, ASB10, NDUFB10, NINJ2, EIF4E3, RMND5B, PRICKLE3, TAL2,
EMC6, DNAJB6, EN1, PNPLA2, ANKRD40, DNAJC4, UPK3A, C19orf47, PINK1, PUDP, PCIF1, DUSP29, DEDD, SCN4B, MRPL16, STIM1, ORAI1, IPO13, DNASE1L1, SRPK3, PRSS56, GIMAP7, KCNA7, CLEC14A, BCL7B
